Organism: Homo sapiens
Source: Probes & Drugs

Targets (5):
- ACVR1 (activin A receptor type 1): inhibitor; biochemical pActivity 6.39
- DDR2 (discoidin domain receptor tyrosine kinase 2): inhibitor; biochemical pActivity 5.6
- PDGFRB (platelet derived growth factor receptor beta): inhibitor; biochemical pActivity 5.63
- PIK3CD (phosphatidylinositol-4,5-bisphosphate 3-kinase catalytic subunit delta): inhibitor; biochemical pActivity 6.85
- RIPK2 (receptor interacting serine/threonine kinase 2): inhibitor; biochemical pActivity 6.21

Compound: GW406731X
